Organism: Homo sapiens
Source: Human Phenotype Ontology gene annotations

Genes with this phenotype in their diseases (7):
- FGFR3 (fibroblast growth factor receptor 3): Saethre-Chotzen syndrome (ORPHA:794, frequent)
- DHX30 (DExH-box helicase 30): neurodevelopmental disorder with severe motor impairment and absent language (OMIM:617804, 1/12)
- TWIST1 (twist family bHLH transcription factor 1): Saethre-Chotzen syndrome (ORPHA:794, frequent); Saethre-Chotzen syndrome (OMIM:101400)
- FGFR2 (fibroblast growth factor receptor 2): Saethre-Chotzen syndrome (ORPHA:794, frequent); Saethre-Chotzen syndrome (OMIM:101400)
- NSD2 (nuclear receptor binding SET domain protein 2): Rauch-Steindl syndrome (OMIM:619695, 1/3)
- STEEP1 (STING1 ER exit protein 1): intellectual developmental disorder, X-linked 107 (OMIM:301013, 2/6)
- HS2ST1 (heparan sulfate 2-O-sulfotransferase 1): neurofacioskeletal syndrome with or without renal agenesis (OMIM:619194, 1/4)

Phenotype: Prominent crus of helix
The presence of an abnormally prominent of the crus of the helix. That is, development of the crus helix to the same degree as an average antihelix stem or helix.
Identifier: HP:0009899
Synonyms: Abnormal prominence of the crus of the ear; Helix, crus, prominent; Hyperplastic helix crus; Hypertrophic helix crus
Parent terms: is a Abnormality of the crus of the helix
